Organism: Danio rerio
Source: Alliance of Genome Resources disease annotations
Evidence codes: IEA electronic annotation

Associated genes (1):
- wdr19 (WD repeat domain 19): implicated via orthology, IEA based on WDR19 (Hsa)

Disease: spermatogenic failure 72
A spermatogenic failure characterized by multiple morphologic abnormalities of the sperm flagella, resulting in lack of sperm motility, that has material basis in homozygous mutation in the WDR19 gene on chromosome 4p14.
Identifier: DOID:0070571
Synonyms: SPGF72
Parent terms: is a autosomal recessive disease; is a spermatogenic failure
